Compound: Zebularine
Species: Homo sapiens
Database: DSigDB
Evidence: text mining of abstracts

Genes named with it (5):
- APOBEC3B (apolipoprotein B mRNA editing enzyme catalytic subunit 3B): PMID 22775299, 23898051, 22203734, 24457556, 19459041
- CASP3 (caspase 3): PMID 23167995, 24323360, 24728469, 22718513, 22429326, 19459041
- DNMT1 (DNA methyltransferase 1): PMID 21116279, 21077830, 24323360, 24676085, 24676085, 24676085
- DNMT3A (DNA methyltransferase 3 alpha): PMID 22943564, 21077830, 20720536, 24052107, 23517596, 24612628
- TSC1 (TSC complex subunit 1): PMID 20953699, 23167995, 23183175, 24457556, 23320119, 21455989
